Organism: Mus musculus
Source: miEAA, GO Annotations indirect mature

microRNAs (13):
mmu-miR-15a-5p mmu-miR-181a-5p mmu-miR-1903 mmu-miR-329-3p mmu-miR-362-3p mmu-miR-376a-3p mmu-miR-466i-3p mmu-miR-6344 mmu-miR-6951-3p mmu-miR-7116-3p mmu-miR-7a-5p mmu-miR-9-5p mmu-miR-99a-5p

microRNA set: nuclear replication fork (GO:0043596)
